Organism: Homo sapiens
Source: Enrichr library Rare Diseases AutoRIF Gene Lists
Set type: genes associated with a disease
Resource: https://amp.pharm.mssm.edu/geneshot/

Genes (122):
LMNA, MSN, TBX3, KCNE2, KCNE4, SEMA3A, MYH7, SCD, TMEM43, FGF12, MAL, CALM2, CA2, STRADA, ASL, KCNQ1, ABCC9, LAT, COIL, BAD, SRI, ERG, CACNA2D1, DSG2, KCNE1,
GEM, HRC, MOK, RAN, GJA1, NMS, SCN10A, EMB, SCN1B, SLMAP, KCND2, TTN, NOS1AP, REN, TG, GPD1, CAD, AKAP9, SNTA1, KCNJ2, MARCO, SCN3A, RYR1, RYR3, KIT,
TRIO, ATR, TPM3, TBX5, UBC, FH, SCN5A, SCN8A, CAV3, APCS, ACE, CACNB2, INHA, IK, KCNK17, RHO, DAO, CACNA1C, PRKAG2, TNNI3K, PTS, CASQ2, GPD1L, SCN3B, TNF,
KY, PKP2, MTOR, IRX3, SCN4B, SCN4A, DPP6, ST20, MSC, VCL, GRN, KCNIP2, AVIL, NKX2-5, KCNE5, RANGRF, GATA4, NAV1, TRPM4, DSP, POLE, PRKN, KCNJ5, CRP, KCNE3,
TPTE, CAV1, HP, KCNH2, KCNJ8, MYBPC3, DSC2, BOLL, RYR2, OSCAR, NODAL, KCND3, INA, CCS, CLCN1, ANK2, SCN2B, JUP, HEY2, TLE5, DMPK, HCN4

Gene list: Brugada syndrome
